MC-1
Homo sapiens, DGIdb

Targets (12):
- LPAR4 (lysophosphatidic acid receptor 4): TdgClinicalTrial
- LPAR6 (lysophosphatidic acid receptor 6): TdgClinicalTrial
- P2RY1 (purinergic receptor P2Y1): TdgClinicalTrial
- P2RY10 (P2Y receptor family member 10): TdgClinicalTrial
- P2RY11 (purinergic receptor P2Y11): TdgClinicalTrial
- P2RY12 (purinergic receptor P2Y12): TdgClinicalTrial
- P2RY13 (purinergic receptor P2Y13): TdgClinicalTrial
- P2RY14 (purinergic receptor P2Y14): TdgClinicalTrial
- P2RY2 (purinergic receptor P2Y2): TdgClinicalTrial
- P2RY4 (pyrimidinergic receptor P2Y4): TdgClinicalTrial
- P2RY6 (pyrimidinergic receptor P2Y6): TdgClinicalTrial
- P2RY8 (P2Y receptor family member 8): TdgClinicalTrial
